# autosomal recessive cutis laxa type IID

Organism: Saccharomyces cerevisiae S288C
Source: Alliance of Genome Resources disease annotations
Evidence codes: IEA electronic annotation

An autosomal recessive cutis laxa type II classic type that is characterized by generalized skin wrinkling with sparse subcutaneous fat and dysmorphic progeroid facial featuret and that has material basis in homozygous mutation in the ATP6V1A gene on chromosome 3q13.

Associated genes (1):
- VMA1 (H(+)-transporting V1 sector ATPase subunit A): implicated via orthology, IEA based on ATP6V1A (Hsa)

Identifier: DOID:0070129
Synonyms: ARCL2D; AUTOSOMAL RECESSIVE CUTIS LAXA TYPE 2D
Parent terms: is a autosomal recessive cutis laxa type II classic type
